Organism: Danio rerio
Source: FishEnrichr library GO Biological Process GeneRIF Predicted zscore
Set type: genes predicted for the term from their co-expression with genes already linked to it

Genes (82):
qkia, elovl4b, rho, dcaf7, fgfr2, boc, vsx1, crb2a, slc17a7a, tbx2a, cntn1b, opn4.1, sox5, cdon, lhx4, hmx1, gsk3ba, yap1, pde6c, cep290, myo1b, rbp3, mab21l1, thrb, fabp7a,
vsx2, otx2b, six7, efnb2a, notch3, robo2, fscn2b, gatd3l, nme2a, tfap2a, isl1a, hs3st3l, pax6b, ascl1a, inhbb, opn1lw2, slc1a2b, col4a6, s1pr1, dla, tbx2b, gbx2, pcdh18b, nr2f1a, ewsr1a,
itgb1a, pitx3, ndrg4, foxo4, col18a1a, irx4a, meis1b, pax6a, col4a5, crb1, myh10, jam3b, rhol, prnpa, rax, inab, epha4a, bdh2, nr2f2, opn1lw1, shox, cdh2, sox9a, tox, isl2a,
fezf2, guca1ab.1, six3b, slc6a9, ndrg1b, zeb1b, fus

Set: regulation of photoreceptor cell differentiation (GO:0046532)
